glomerular epithelium development
Bos taurus, Gene Ontology annotations

The process whose specific outcome is the progression of the glomerular epithelium over time, from its formation to the mature structure. The glomerular epithelium is an epithelial tissue that covers the outer surfaces of the glomerulus. The glomerular epithelium consists of both parietal and visceral epithelium. Metanephric glomerular parietal epithelial cells are specialized epithelial cells that form tight junctions as a barrier to protein transport. A metanephric glomerular visceral epithelial cell is a specialized epithelial cell that contains 'feet' that interdigitate with the 'feet' of other glomerular epithelial cells in the metanephros.

Identifier: GO:0072010
Parent terms: is a nephron epithelium development; part of glomerulus development
Child terms with annotated genes: glomerular endothelium development (4); glomerular epithelial cell differentiation (8)
Aspect: biological process
Evidence codes: IEA electronic annotation

Genes annotated directly (1):
- FOXC1 (forkhead box C1): involved in, IEA

Further genes annotated to more specific terms (10):
CD34 EDN1 EDNRA FOXJ1 JAG1 NOTCH2 NPHS1 PECAM1 PROM1 PTPRO
